autosomal recessive congenital ichthyosis 4A
Xenopus tropicalis, Alliance of Genome Resources disease annotations

An autosomal recessive congenital ichthyosis characterized by generalized ichthyosis and ectropion that has material basis in homozygous or compound heterozygous mutation in the ABCA12 gene on chromosome 2q35.

Identifier: DOID:0060712
Synonyms: ARCI4A; Ichthyosis congenita 2B; ichthyosis congenita IIB; ICR2B; lamellar ichthyosis 2; lamellar ichthyosis, type 2
Parent terms: is a autosomal recessive congenital ichthyosis
Evidence codes: IEA electronic annotation

Associated genes (2):
- abca12 (ATP binding cassette subfamily A member 12): implicated via orthology, IEA based on ABCA12 (Hsa)
- LOC116407817 (ATP-binding cassette sub-family A member 12-like): implicated via orthology, IEA based on ABCA12 (Hsa)
